Neurobehavioral Manifestations (part 2 of 2)
Homo sapiens, Harmonizome dataset CTD Gene-Disease Associations

Signs and symptoms of higher cortical dysfunction caused by organic conditions. These include certain behavioral alterations and impairments of skills involved in the acquisition, processing, and utilization of knowledge or information. (Experimental Factor Ontology, EFO_0004364)

Link: http://ctdbase.org/detail.go?type=disease&acc=MESH:D019954
Set type: disease
Association: gene-disease associations by manual literature curation
Measurement: association by literature curation

Genes, continued:
GAB1, RECK, ERCC6L, PPP3R1, SEMA3C, ARID1A, NSD2, SLC22A6, BMP2, VAT1, SMIM14, TMX4, EPHB1, DNAJA3, DR1, MYL11, MIA, HIF1AN, UNC119, PGPEP1, COL27A1, LHX8, TBX2, BPNT2, PCDH17,
STAB2, RTN4RL1, RBKS, MFNG, ORMDL3, OSBPL10, MPP1, FAM110C, MLF2, RPL34, UBE2M, VEZF1, MARCHF2, OTULINL, WTAP, TNNT3, E2F4, NARF, PRR16, UBE2E2, GPSM1, MFSD1, SULT2A1, NR1H4, TYMP,
CGB3, PRC1, KIF23, PNOC, ITGA7, FANCG, ARNT2, CAVIN3, IREB2, FZD1, LAMP3, RARRES1, CTTN, ITIH4, FBLN2, TCF7L2, FGL2, RANBP1, PLCB4, RXRB, FBN1, GATA4, F10, GLRX, KIF11,
SLC12A2, RPS27, GARS1, PINK1, TM7SF2, BIN1, ALDH18A1, PMEPA1, FUT8, ASL, RHOU, ENG, SLC10A2, GYS2, CA12, EIF4G2, SFXN1, DICER1, COL8A1, NF1, FIGNL1, ESRRG, FCGR2A, CAPRIN1, RUNX3,
IL16, SOAT1, RPS2, BAZ1A, NDUFB5, UGT1A5, SIDT2, ASTN2, GAS2L1, CD27, ATP10D, MTPN, SFRP5, WBP4, MRPL16, MAGOH, DNAJC15, HNRNPM, MORC3, ZP3, ARHGAP45, LIG3, PPCS, PNMT, SLC38A10,
FOXG1, NRG4, CLASP2, OPHN1, CCDC90B, EYA1, HACD3, MRPL23, QTMAN, SMURF1, IGHM, PKN2, RAB21, C1GALT1C1, BYSL, SEPTIN8, SOX6, SPSB2, SAT2, CNMD, ATP5PB, TRIP10, BATF3, STX12, PRKDC,
HMMR, DNAJC30, RMDN3, GET4, DBNDD1, HECTD4, RSPO2, PDZD11, FOXK1, MVB12A, JADE1, GNGT1, DDA1, OLFM3, DCUN1D5, PECR, PPIB, TNFRSF25, AGO2, FADS3, NET1, STEAP4, MPG, LRG1, MEF2A,
ZEB2, PTPRK, CLDN7, RDX, PYCARD, MYL9, ELK1, SREK1, LIN7B, CDYL, PHF6, HDAC7, APLNR, HIP1, DDX10, THEM6, ANGPTL3, MANBA, HOXB6, FEM1B, SUMF1, CAP1, SPRR1B, MED10, EGFL7,
SLC46A3, RYR3, DNM1, ERBIN, CABYR, NDN, ZCCHC24, TPD52L2, TMEM33, RASGRP2, FBXO31, PDCD10, MYL4, LGALS3, CDK19, YKT6, SPSB4, WDR36, TMEM47, COMMD3, YPEL3, FCER1G, CCN3, CH25H, ACAA1,
OGA, DLG1, MAP4K4, TPP1, PER3, PTMS, CARS1, ERBB4, TPM2, ANKRD60, PRSS41, LMNB1, DIO1, PDX1, RGS1, IFI30, BASP1, PLA1A, GRK5, PBX1, H2BC21, EIF1, IRAK2, PABPC1, PCK2,
HOXA2, CHN1, GOLT1B, PIK3C2G, GRIK3, IDH3G, LILRB4, POLR2F, RGS20, STX1B, PTCH2, VPS13B, COBLL1, MCCC1, MLYCD, DEXI, NDE1, PLCL1, TEAD1, FGFR1OP2, ATRNL1, CNKSR3, FNDC5, GNG4, HSF2,
ZKSCAN1, BAG5, USO1, PFAS, OTX2, HSPBAP1, POLR1H, GRPEL2, AGFG1, NAPA, NEB, ANKRD17, ORAI1, EIF5B, TTC39B, INHBC, GGCX, CETN3, RHOBTB2, TAF15, SLC2A8, KRT80, HEYL, AK5, AGXT,
FLCN, RPLP0, MBL2, ERO1A, TG, ALDH5A1, CAV2, DMBT1, MMP8, SHMT2, IL10RA, KAT2B, TOP2B, SLC39A10, HBZ, IVD, COL4A2, SLC22A12, LIPA, DAP, MYH9, IKZF4, MORN2, DACH2, RTCB,
ELP3, RPRML, KLC2, EIF1B, NDNF, ASTN1, NOL4L, MRPL43, LRRC3B, MAST1, SLC10A3, ADAMTSL1, CABLES2, SACK1H, KLF16, KCNC4, MON1A, MIGA1, TSLIG1, VEGFC, COX5B, AZIN1, TRIM2, SLC13A3, H19,
KRT7, FZD2, FSTL1, ANKRD12, KCNJ8, CCL1, MDH2, PEPD, TRPM8, MED13, BEX1, CLMP, MPC2, RAPGEF3, DCX, PLCD4, MRPL13, KDSR, P2RX5, TRIM54, ITM2A, OTUD7B, PLXNC1, LIG4, LAT2,
PIAS2, GNB3, CSTF2, EYA4, EXOC6, NDUFB3, RNF34, SPHK2, CPSF6, ALPK2, NOD1, RCBTB2, PPP1R9A, PRICKLE2, ROBO4, NETO2, ZC3H11A, RAB15, RPS6KC1, SSBP2, ABHD11, SMC6, ANKRA2, DOK4, PHF14,
BCL11B, NTN4, SH3YL1, ECHDC3, TANC1, CUL5, GSTM5, SERPINC1, ENDOG, RGS3, NBN, PSMA5, LXN, H2AC6, ILK, PDPK1, PDE4D, BCL2A1, ADCY3, SLC29A2, SSR2, TOR1A, ART4, DLGAP4, WNT10A,
SLC66A3, NACA, RPL7A, MXRA8, PCDH18, SKI, NIF3L1, HNRNPC, CD99L2, AHCTF1, ARHGAP24, SLC30A10, DDX39B, MOXD1, RCC2, UBR4, NCKAP1, GNB5, CDCP1, SLC25A23, NELFE, PRPF19, TPH1, IL18R1, IFT80,
CDK14, COXFA4, ARSA, DNAJC1, SNAP29, PPP4R3B, RALGAPA1, TRPC3, SEPTIN2, PARP9, TCP11L2, CERT1, BET1L, HMBS, ISYNA1, CEL, ANP32A, PFKL, SERPIND1, CAST, LOXL1, ADH7, SFTPC, CNN1, KMT2A,
LAMC1, VTN, EIF4A2, RPL13, F8, THBD, ARHGAP30, TBX18, OBSCN, ABLIM2, MESP1, SLAIN2, TMEM267, PPP6R3, SETD1B, DCLRE1B, SNF8, NFU1, GIMAP1, RRN3, POU2F3, DROSHA, SPIRE2, C1QTNF12, TTYH1,
IQCB1, CCNYL1, SDK1, MACIR, MARCHF1, MRPL52, THAP3, CRTC3, FOXI2, MYLK, GABRA2, PCSK5, SPDL1, HOXA1, SPON2, PIGA, PSME1, KCNA1, AGXT2, AMOTL2, CLPX, TLN1, ATP9A, RALGPS2, PPP2R5A,
ABLIM3, SLN, WDR12, GDPD5, GFM1, IGSF6, CLSPN, EPRS1, MECOM, PITPNA, KPNA1, ITPK1, CTDSPL, LPGAT1, ERC2, HIPK1, LONRF3, EEF1E1, CLEC11A, RYBP, TINAGL1, PITPNM1, IRF4, CYB561, BAZ2B,
GOLM1, RPS9, PRRC2C, PRPSAP1, PHGDH, GRN, FGFR3, GJB1, AGTR1, TPD52L1, TXNL1, CDCA5, RFC4, ACOX2, PTPN6, ANXA6, VCP, SSTR2, CYB5B, LAMA3, LAMA5, RAB31, CFI, NPM1, CHKA,
CIDEC, JUP, DNAJB6, ITIH3, KIF20B, SORT1, NSDHL, SAMD9L, GAS2L3, DPH5, FLRT3, BCL2L13, NUDC, ARL3, MAP6, SPATA7, DAPK2, PRKCSH, CLIC5, ATOSA, HSPB3, TCF21, RPRM, PPFIBP2, TMEM45A,
LRIG3, SBK1, ZFR, PFKFB2, WAS, CDR2, GNAL, SLC43A1, KCNE3, CAMK1D, GFI1, NR2C1, MFAP2, AFAP1, PKMYT1, SEC23B, SUV39H1, BTC, HEATR1, ZCCHC7, PRKAG2, PEX2, RPS13, MAX, FAABTP,
COPE, RPS27A, RPL28, CD2AP, RGS6, ZNF224, SYT3, LDLRAD3, MIR210, PSMG2, ACKR2, NOVA2, COX10, TMEM74, FOXI1, SLC26A6, USP40, TRIM31, DND1, ANKRD50, CRYBA4, AFG2A, DHDDS, RSPRY1, NMD3,
CCDC59, WDFY3, DDX51, EFR3A, INTS3, AAMP, FBXW9, CA8, MARCHF8, RAX, NR3C2, ARAP1, SHROOM1, ZNF608, MTCL3, CPED1, KRT24, ATXN7L3, ZNF280B, CCL22, AK2, FHIT, ATP1A2, ESRRA, KIAA0232,
COL6A6, ZNF444, HSD17B1, FST, ATP1B1, ART3, LYAR, PCSK2, ADIPOR1, GPC4, DAAM1, KLK6, NFATC2, MFHAS1, MANEA, ONECUT1, NAV3, BLVRA, ATL2, UBR2, GALNT7, RBM33, NOVA1, PFDN5, CD2BP2,
CHTF18, TNFSF14, HOMER2, CCRL2, SEPTIN4, SNRPA, PPP2R5E, PPP2R5C, TIFA, WIPF1, KCND3, SEM1, SUOX, PHF11, IFT88, ST3GAL4, NEBL, CRHR1, NCOR2, CD59, TST, TCF19, DNAJA1, CA3, UGT1A9,
ARRB2, SLC16A6, GTSE1, TBXAS1, MYO1B, TMPRSS2, FNDC4, SCHIP1, PPAN, HOXA5, KLC1, IGSF1, KDM2B, WDR4, QDPR, PALMD, GGPS1, TRIM22, ARMCX3, RHBDF2, CYP7B1, NPR2, FARS2, NKD1, INTS6,
ATP2A3, CTPS2, EIF4G3, SGK3, DSG2, MATK, ATP8A1, GPR155, ATP5MG, RPS12, FNTA, MFSD2A, SMARCA5, ACP1, MSH3, MKLN1, TBC1D8, TMEM106B, SATB2, DDC, NUMBL, RUFY1, SLITRK5, MSL3, LIMD1,
SLC5A12, MFF, TMCO6, MNDA, COPS8, MTIF2, CHID1, HOXD8, WDR48, TBC1D14, PAMR1, PAQR4, PRR5L, KCNK15, TMEM88, ADAMTS12, RPP21, LYPLA2, MRPL22, TMEM214, HP1BP3, DHDH, HMGXB4, GPR180, CEP135,
AP3B1, SOCS7, CASKIN1, FGFBP3, ASB3, NEURL2, UTF1, APH1A, BTBD9, PPP4R2, FTSJ3, CELF4, ACTL6A, CDCA2, PROCR, CKAP2, EEF1G, AHCY, LUM, IL1RN, ACLY, PTPRZ1, RASGRF1, TIRAP, GJC1,
TMEM163, EOMES, ACSS1, CD24, YBX1, SRSF11, CD58, TBX1, THNSL2, ERCC4, SH3BGRL, SDF2L1, TROAP, ETNPPL, DARS1, STK10, XPC, ARIH1, NDUFA13, PPP2R1B, HSPB7, PIP4K2A, TNRC6A, AP1S2, NUF2,
EPN2, GEMIN4, MMP15, ICAM2, CD3G, TIMM8B, SLC44A1, RUVBL1, STK4, LZTFL1, ATP1B2, RPLP1, DEGS1, GCDH, SEMA6A, ADAMTS4, DNAJC2, SLC35D1, RPS16, ARL5B, IRF2, TNFRSF14, DAO, CSDE1, CIDEB,
MYH10, PIK3CB, ADORA2B, USP3, CYP11B2, ERCC2, PSRC1, HTR7, SULF2, GSTA5, YRDC, DPT, CYP46A1, GRM2, IDH3B, SP7, TNFSF13, PDK3, FERMT2, RBM24, UBTF, SH3GLB1, SYNPO, OSM, ITM2B,
ARHGAP22, SCLY, GMDS, GABPB1, CKAP2L, PAPSS1, CCDC80, NPTX1, JDP2, PLXNB2, PGAP2, EHBP1, SACK1D, BNIP2, FRMD6, RAB11A, DTX4, SEPTIN11, PARVA, KRT6B, DNAJB14, EXOG, ASPHD2, USP45, AOAH,
TIGD2, MRPS23, ZBED5, TOMM40L, GRIP1, GALNT4, STN1, SH3GL1, XTBD1, XPNPEP3, FREM2, LAMC3, GOT1L1, MYT1L, HABP4, ELAVL3, TMEM9, C1QTNF1, STARD7, RNF183, CEP83, SIM1, PCNX1, USP6NL, CHCHD7,
CHST12, TRAPPC1, DENND1A, UBE2J2, MRPL39, FBXO33, SLC68A1, ANGEL2, ZNF385B, EIF3J, DCAF13, HOXB7, PGBD5, PFDN2, SPNS2, DNAJC8, CPNE4, LSM14A, ATP13A3, RSL24D1, PM20D2, CCDC47, PHF13, PTCH1, LPAR1,
ANGPT1, PTPRC, ABCD3, HES1, BECN1, GCG, EBP, ADAM17, ALDH1B1, MAPKAPK2, ACADVL, TMSB10, TGM1, LCK, CD69, SERPINF1, S100P, INSIG2, ADD3, FGR, RAB5A, ITIH1, UQCRFS1, PTPN12, LPCAT3,
MACROD1, G3BP1, PDP2, EPHA4, BMPER, MYBBP1A, REV3L, ROR1, KPNA4, PCYT1A, PPFIBP1, BPTF, EIF4EBP2, MAP3K4, PALS2, CRYAA, MYO10, MAGED2, BACH2, DRAM1, NDST1, COQ10B, RPL41, RNF13, GPATCH4,
FGFBP1, PAPOLA, DUSP3, PIM3, UGT8, NLRP7, C10orf88, STYXL2, RSPO4, THSD7B, CFH, SCD5, HTATIP2, PAPSS2, ADH1A, TFPI2, MECP2, TEK, NAT1, TAAR1, MSMB, PLAC9, USP15, HTR1D, FAM111A,
FAHD2A, GLRX3, AMIGO2, CDCA7L, EPB41L4A-AS1, MFN1, SYNRG, RAB7A, EFEMP2, UROD, FARSB, NDUFB2, MCMBP, ILKAP, RHO, KRT75, RTN4R, TIMM9, CSNK1E, COX15, TDRD7, GFPT1, FILIP1L, SEPTIN5, SELPLG,
RFXAP, CISD1, LACTB2, TMEM200A, FAM162A, NPVF, PDCD6IP, BCL11A, TTC28, VPS28, PDCL, POU4F1, CDK2AP2, RFNG, LZIC, LRP4, AARD, KCNN1, CTCF, MRPS14, PLAAT1, AGGF1, TBC1D17, CTNNBIP1, IGDCC3,
INPP5F, MIS12, ANGPTL7, PSTPIP2, TMEM184B, ST8SIA5, PHF5A, RNF7, ACTR6, GTPBP8, B3GALT1, ALYREF, WASF1, RALGAPA2, UBE2V1, TMEM229B, PTPRJ, SLC25A17, POLR2H, SCYL3, HAPLN3, OSGEP, RPL7L1, SMTNL2, COMMD5,
RGMA, ELOVL1, CDV3, CSNK1G2, NFAT5, TESK2, KCNH5, ADAM23, ESF1, XPO4, METTL21A, ACRBP, TACC3, NOL3, TMEM59L, LIPE, ID4, ORC5, FTL, PTGR1, DLGAP5, BCL3, GMNN, AHNAK, RUNX1,
SLC1A4, MGST2, RFC3, S1PR1, NDUFS4, RSRC2, RPS24, JAK3, MIR34A, MAN2A1, EBF1, RPA3, ACSM3, PMS1, STAG2, PITX2, ITIH2, PARP14, PLPP2, TNFRSF8, SFTPD, CDC45, NME7, MCCC2, FUCA1,
JAG2, KDELR2, TGOLN2, PTPRN, S1PR2, PLEKHA6, NNAT, TAF9B, CLEC10A, CAVIN1, PMM1, ITPKA, CDC27, FGD4, ERP29, PPP1R12A, ECE1, MAPK10, MYBL2, MRPS7, CTSV, GRIK4, HOXB1, CEP152, SIX3,
NCAN, DDI2, GOLGB1, GRIN3B, ATP6V1E1, TMEM62, TMEM68, ARHGAP21, HS3ST2, AJAP1, EIF4E3, WDR75, NAP1L4, OMA1, ITPKB, DTNBP1, CORIN, SNAI3, SLC2A10, MZF1, PALS1, PIKFYVE, SBF1, RNF2, SHE,
ARMC1, ATXN7, SIX4, CNOT3, GTF2E2, POP5, MRAP2, TAF11, FASTKD5, DPH2, CUZD1, CCL11, ENTPD2, KCTD20, GTF3C4, GLT1D1, TMEM108, INSC, TAF6, EXOSC7, CHRM1, VEGFB, BCAT1, CFAP263, PIBF1,
TLX2, ACVR1C, ZDHHC5, CEP63, RAB11FIP2, LMF1, XRN1, DENND3, SLC35A3, RNF187, SPATA2L, ADAM19, NFYA, SCN1A, IP6K2, DLX5, PPIC, EXT1, PRPH, F11, DACT2, OMD, PLOD2, CPOX, ARL4C,
SLIT3, SORD, CENPM, XPA, RASSF4, DTNA, TJP3, RBMX, LBR, PRKAB2, PAX3, CPNE8, ADAMTS9, OSBPL1A, HIBCH, KLF11, SOCS1, TSPAN7, TFF2, LIG1, ATF5, TUBB6, SPTAN1, ALDOB, PTTG1,
CAPNS1, SERPINB8, CRABP1, FANCC, SERINC2, BDH2, EIF3C, MMP11, RCN1, DHRS9, ANK2, CENPI, TAX1BP3, GTPBP2, POLQ, SARS1, DYNC1H1, PRICKLE1, KALRN, NAB1, UCK2, SMPDL3A, ATP6AP2, IRF8, CXCL16,
C1QC, PCP4L1, PEA15, YPEL5, MAT1A, CHRNA3, HSD3B1, AMPD1, ACSBG1, HERC6, SNAPC3, PACC1, KDM7A, TFB2M, PLEKHH2, TTF1, RIOK1, HAND1, UBE2Q1, ZFAND3, COQ6, PFDN4, SLC2A13, ADCK2, DNAJC6,
IPMK, FUT2, NTN1, BLTP3B, ABCB7, CPA5, POLR3D, KLHL8, EXTL1, LRRC41, GAL3ST1, MORC4, TBCK, CRYBG3, ARHGEF9, DAZAP1, SCLT1, TCF15, CRYBG2, IRX2, LYPD6, GORASP2, PRDM16, NMNAT3, MARCHF6,
ECEL1, PRPF39, ZNF207, MED28, PIGF, MAPKAP1, SLAMF9, ZBTB22, MRC2, CEP85, CAPN5, NFASC, MPDU1, WDR11, DOCK5, COQ4, NDFIP2, ATOH8, SGTA, PTGR3, ATXN2, ALDH7A1, ZNF287, KHDRBS3, GAPVD1,
CYP3A7, MTMR9, PEAR1, GPLD1, TRIM72, CAMP, BLTP1, SLC49A3, DAP3, DENND11, BRIP1, PDE7A, ITGB8, S100A13, POLD4, C3orf70, TRIM24, RAB8B, STARD4, GNB2, POLE, CTPS1, GPR137B, IKBKE, LHFPL6,
NEXN, FGF23, MBNL1, AKAP1, MLLT1, RHOBTB1, PAK3, FRY, PNPLA8, BEND3, GNAS, CDO1, BLVRB, ALDH1A2, EZH2, HADHA, TDG, SHANK2, AP1S1, ABCB4, CARHSP1, HPD, DLL1, CUX1, GRK3,
COCH, CSTF3, FGF8, UTRN, TIPIN, VAMP8, COX6B1, MYO6, PSME4, RPL10A, MAFB, PLXND1, STX8, CA4, SCAMP2, GOLGA8A, RGS7, SNCAIP, VWA1, ALMS1, HYLS1, HSPB9, ANKH, ADH6, PPP1R7,
MCOLN3, LMBR1, CDK5RAP3, DPF1, APC2, MAGIX, TMOD4, SKA2, SSBP4, CSDC2, USP16, TSR1, PTGR2, AFAP1L2, DUOX1, RFX4, CCL28, KLHL27, FBXL3, SMYD5, PRPF3, GSAP, THEM4, DNAH8, KLHL25,
LOXL4, SETD7, OIT3, RASSF6, ABI3BP, NAPB, TASOR, SENP2, EML1, MRPL41, COL4A4, ARFGAP3, STAM, CCDC93, COG6, NUB1, PPP1R16B, TMEM119, USP48, TMPRSS6, DPP6, EPB41L5, BRWD3, METTL27, WSCD1,
ELOC, CCDC88C, RNF186, MEF2C, TLR1, ABLIM1, KCTD12, RHBG, F13A1, REEP6, PRKAR1A, PPP1R3B, RARRES2, DNAJA4, TPMT, SARDH, LBH, NUDT1, CABLES1, ADAMTS5, MERTK, HLF, IFITM2, GSPT1, MBD1,
ESM1, PRKCI, RNPEP, BST2, RPL22, DPP7, IRF1, APOC3, NT5E, CD40LG, PROM1, CAPN1, PPP3CB, DLX2, RAD54L, PRKD1, IL4R, SPTLC2, CCNH, CACNA1D, AJUBA, OAF, TNFRSF11A, PROS1, ANTXR2,
IL13, STAT5A, WT1, SON, SLC67A1, ACOT7, DDX3X, SYNGR2, TM2D1, GNG3, ADM2, KMT5A, PKN1, ASPN, PDIA2, CLTA, TINAG, USP43, TMEM106A, PTPMT1, ANAPC4, SNRNP200, ISL1, ZC3H6, MRPS16,
SRP54, HOOK3, CNKSR2, UBL5, MRPL42, ZHX1, VAPA, FITM2, NTNG2, DDX52, COPB1, XPO5, SOST, SNRNP70, MTA3, VAMP3, SLC25A47, ZFYVE1, DIPK1A, RBBP5, PLCXD1, ING4, ACP6, NLK, ARMC10,
PYROXD2, SYT13, GPRASP3, NSMCE4A, C1GALT1, TGDS, FAM13B, UNC50, WNT6, CASQ2, DDX25, SORCS2, ANKRD33B, SWAP70, AMMECR1L, DUSP26, TMEM150A, PAIP2, TET1, BLOC1S2, RBPMS2, HAUS7, CPT1C, TUT7, HYI,
FAM171A1, GSC, ST3GAL3, RBM43, SMC5, MRTFB, AGER, MAF, GABRA4, GLB1, MAPK12, NTRK3, SH3KBP1, SLC25A37, EEF1A2, CD52, BSCL2, PLAA, DACT1, APOH, PTBP1, PFKFB4, ETV4, RABGAP1L, RDH11,
MTHFD1L, ARHGAP11A, FGL1, LY86, GAS7, F11R, DENND10, DNAH7, FAM78B, ATP8B4, LENG9, GNMT, MAD2L1, ZP1, MYCN, NOL12, ZNF710, CD163L1, MVD, LTA, LRMDA, ITPRIPL1, ICE1, ZNF827, ZNF483,
CA7, DIPK2A, EXOC6B, AKR1B10, SST, NID2, H4C3, KCNK1, DMAC2L, APRT, PTPN1, EI24, CRELD2, MANF, DAXX, GFRA2, CCR3, ELOVL2, SKIL, NRCAM, MAP4, SIAH2, ANP32E, DAPK3, NOG,
DDX5, ATP2A1, PSIP1, HES6, IQGAP1, SEPHS2, TYROBP, AP3S1, CRHBP, FXR2, IL3RA, ACTR1A, SSTR4, CTRL, IYD, ANKHD1, ADPGK, IFT70B, CYTH1, SLC38A6, RWDD2B, COMP, GABRR1, URI1, OCRL,
NIPSNAP2, TMEM53, FER, BLK, IFNAR1, CILP, PKP3, CLTRN, PIGC, AKAP7, TSSC4, RRAGA, RASAL1, PPM1M, GGTA1P, NDUFB10, LPCAT2, TTC27, PDSS2, CD247, NADK2, PNO1, UBAC1, PPHLN1, COL17A1,
SYF2, GLOD4, ARHGAP20, MRPS25, KCNC1, RASGEF1B, GPAT4, OTX1, ORMDL2, REPIN1, GNPNAT1, RRP15, HYCC1, ATN1, SLC30A6, CCBE1, MICALL1, SERPINA12, NPNT, HAPLN2, GSE1, PACSIN3, METTL6, NOB1, ALOX5,
TCF4, NCOR1, SOX4, NBL1, PFN2, FBXO30, SVIL, GLRA1, FXYD5, DPYSL4, PLPP1, TRPV6, NME4, IMPDH2, NFE2L1, KLF15, IL17RB, NFATC3, PPP2R2B, GBP1, CXCL3, TNNT2, PLA2G6, FBP2, HDAC4,
PRF1, SETMAR, SNHG12, MAPK11, RIOK3, APOA5, TRAF4, KCNE1, TNS3, CARTPT, MFAP4, RPL27A, OLIG2, FNBP1, EIF2B1, PIGQ, RPS7, KYAT3, PABIR2, NCOA5, KIF21B, TCEA1, CCDC50, ACBD5, PLA2G4C,
ZNF217, PUM1, GTF2A2, RBFOX2, SECISBP2, FGF6, MYL3, YME1L1, RASSF7, LMBRD1, KLHL28, USP53, CLCC1, SLC16A10, PPIL1, PRPF31, SCCPDH, CDH7, GRHL3, STK17B, SOX3, GGCT, MRPL1, HAP1, EID3,
DLC1, VCPIP1, NUP35, STUB1, HPS1, FANCB, PPP1R14C, SUCNR1, ELP1, SCFD1, SOWAHC, LRATD1, IGSF11, SDSL, XPR1, IFT57, PRPF18, PGGT1B, FNDC3A, IKZF2, SUSD4, SAP30L, RCHY1, RCBTB1, SNRPE,
SIN3A, PRSS16, DYM, NOP16, MRPL30, FOXK2, CRYBG1, AIMP2, ASB1, CSGALNACT2, DPP8, HPS3, SMAD7, TACR1, SERPINB9, RIPK2, TUBA1B, MAPK13, FDX1, TMT1A, UGT1A4, E2F7, TGFBR3, DNM1L, COL7A1,
MTHFD1, GLI1, HNRNPDL, SEC61A1, GNE, RPL7, LGALS8, UHRF1, FAM184B, ZFP14, DLX6, TLDC2, REM1, NPIPB3, WNK3, NSUN4, PIANP, CIAO3, FRS3, SLC26A10P, ZNF326, GTF3C3, RPF2, ZNF385D, LONRF2,
RABL2A, CCDC97, JADE3, CEND1, CNPY3, ZC3H4, METTL14, KIAA0930, SPOPL, CC2D1A, AARSD1, CPZ, JPH3, REM2, FBXO2, APEX2, CSN2, HSPA6, SLC7A10, B3GAT1, ADAP2, TCAP, RABGEF1, CDK20, ATAD5,
TCIRG1, LUC7L, PREX1, RAB40B, H3-3A, MYF5, RND2, VAPB, USP32, PGM5, DBNDD2, G6PC3, MS4A6A, HACD4, NDUFB7, TP53INP2, ITGB1BP1, MRPL20, MCU, SRP68, PPP2R3A, FMN2, TMEM63A, APTX, FYRD1,
CLSTN2, THRAP3, U2AF1, HEMK1, EID1, ADAR, GABARAPL2, METTL1, PPP2R2C, BNC2, LDB2, BTBD2, CHST11, KCMF1, IGSF8, FAHD1, WBP1, CERK, RPS25, COMMD10, RARS1, TBC1D15, SPIRE1, SYNM, DDX60,
NUP93, PLSCR2, ACVR2A, PHYHD1, ZC3H8, GALNT11, GRWD1, RHOD, HACD2, ANKRD46, RBM38, NRDC, FAM3C, SOX7, GUCA1A, FRMD5, FAM168A, NUBPL, DOK2, ACSS2, HNRNPK, GNA13, ABHD4, CAMK2N1, NLRP3,
DHRS2, EPS8, SPRR1A, KDELR3, ABCC8, SERBP1, ITPR3, STAT4, MT1X, EIF4E, NPC1, NOTCH2, CALU, STK11, CTF1, KRT14, FZD7, ACADS, CLDN5, PCSK6, RIPK1, HSD17B12, ADRA1A, TSHR, CSNK1D,
CPT1B, SRSF5, ERBB3, MASP1, NFIC, COX7A2L, SLC28A1, TMEM177, MTM1, STIM1, CHL1, MFAP5, ATPAF1, RENBP, NDUFA10, NCAPD3, MLX, TRPC1, LSM4, PSMG1, TTC14, ZFPM2, TMED4, CAMTA1, UBL3,
GTF2F1, CCDC6, COL11A2, MRM3, PRUNE1, DNAJC21, KANK4, ATL1, RALB, ZFYVE16, GRM7, FBXL4, TXNDC16, GTPBP1, COX11, STK3, CRMP1, MYBPC3, MRPL45, SCG3, ZBTB4, STAM2, CETN2, MEP1B, SLC22A17,
UTP20, OLA1, NHSL1, OPCML, YARS2, MIS18BP1, RBMS3, SKIC8, ATG3, SF3B4, SUMO3, PPP1R13B, EED, IL11, CGN, TPCN2, FBXO3, IL17RD, OSBPL2, RUNDC3B, SLC35G1, ARHGEF1, CDC37L1, TRMT6, ANKRD28,
STYX, EMG1, ST6GALNAC5, PLG, OTC, RPS6KA5, CACNA1G, MT-CO2, CRISPLD2, PFKM, ELL2, ANK3, TIMELESS, TM4SF1, HAO2, CHCT1, GSC2, SORBS1, SERINC3, AGR2, FGF10, PGM1, SGMS1, FBN2, DBN1,
IFNA1, IDE, STOM, CXADR, DKC1, DDB2, GSTT2, KCNJ2, HEY1, NSRP1, C1orf105, SSR4, SLC6A11, TAC3, SPG7, COG2, DMAC1, OTUB2, HSPG2, EMX2, SLTM, EXOSC5, EPHB4, SH3GL2, SESTD1,
CA13, SCN2B, COL10A1, PTPRM, MRPL9, LRRC8C, CREBZF, HOXA10, KIDINS220, NAPEPLD, CDH23, BLOC1S6, NAA50, CHKB, TCTN1, ZNF704, ZC3H13, MIR1915, B4GALT5, ASH1L, EXOSC9, SEC11C, MGAT5, AHSA2P, RNF141,
ABCA3, LGI1, RPL39, CD300LB, LYST, TXNDC5, CEP68, SEPTIN6, BLMH, AP1B1, PGCKA1, PRRG4, ZIC3, NAV1, TIMM10, THOC2, HUS1, PAN2, CADM2, FKBP8, GBP6, KLHL5, SMYD2, ATP6V0B, PLEKHH1,
MMP17, PLS1, MYRIP, MDN1, FTSJ1, GMPPA, RASSF3, PNRC2, CORO1B, TBR1, RAB1A, FIGN, S1PR4, PHLPP2, PPM1K, MAGI2, SHROOM3, YIPF6, IFFO2, OARD1, CPLANE2, TLE6, ASB8, RSBN1L, SCUBE3,
MFAP3, KREMEN1, ZNF507, DDX19B, NOP14, CFAP97, SLCO1B3, ITGAX, EMP3, MRE11, SMARCA4, KCNQ1, P4HB, JAG1, CSF3, PRDX5, GRPEL1, NME2, HYOU1, MRC1, CALCR, PGRMC1, PALLD, CHRNA6, EPG5,
ZNRF1, CLCA2, TRPM6, CD84, C4BPB, NTNG1, SIAE, RBM15, REG3G, MRPL4, LEAP2, SLC17A2, TTC23, RPL18A, CDC42EP5, ADCY1, MOBP, EPHA3, GALNS, MRPS12, DNA2, ATP6V0A2, LRATD2, WDR72, MYL12A,
ACAD11, PTBP2, SAR1B, CIB2, SLC25A29, MSRB3, CENPL, NDUFB9, SLCO4C1, SNAP23, RO60, TTL, AIF1L, SLC25A45, PRMT7, NANOS1, SPINK5, MAPRE3, AKT1S1, SLC6A18, GUK1, DMTF1, BICD2, BBS2, PHKA2,
C2CD2, ABHD12, SRGAP2, PPP2R2D, SCN4B, MYH2, PPA1, APBB1IP, NANS, NFS1, CHAC2, TIGAR, RHOJ, DYRK3, LHX6, ARID5A, KDM5A, UVRAG, UBE2S, EBNA1BP2, LRPPRC, RIPOR2, MLLT10, SRR, ZDHHC14,
CLDN23, CD38, PRDX4, PSMD12, SIRPA, CDH13, H3-4, RHOC, PTAFR, PPP1R10, GBE1, GLA, SLC5A5, HTT, SSTR1, ADCY8, DCC, CKMT2, DVL3, RORB, HSPB2, ARHGEF28, COPZ2, PARM1, CCNL2,
SERPINB5, GPR146, CCNDBP1, NPTN, TNXB, NUP98, RHEBL1, MT1M, ATP6V1C2, GALNT2, CD22, FEM1C, GALK2, TENM2, NRXN2, ZNF354A, RTN4IP1, SAMM50, DCUN1D4, NME6, PDZD2, SNX9, SLC16A12, TNFSF13B, NUP205,
GNPDA1, CLSTN1, SRP9, TXNRD2, KL, TBC1D1, PES1, BANP, SHANK3, PLCD3, DMRT1, TRAK1, DST, CR1L, CSRNP2, CLEC4D, OLFML1, ADORA3, HDAC2, TCEA2, SLC66A2, EGLN1, DGKZ, APPBP2, HIC1,
SLC43A3, SLC39A4, VAMP5, AIG1, TRIM14, PLIN5, SAC3D1, BRCC3, CMTM7, SH3PXD2A, DEPDC7, C1QTNF5, TLCD4, MUSTN1, FMO4, SP110, ZFP41, GALNT5, STX4, ATP6V0A4, PEDS1, ZNF552, GPR61, KLC4, GFI1B,
WDR73, MIR494, RADIL, TXNDC15, SYNPO2L, BTN3A3, ELAC1, GPR137, AP1AR, CLUL1, TRIM5, ASTL, SORCS1, IPO8, GLTPD2, EIF3G, NUDT22, LAS1L, RETREG2, NT5M, ATF7, GIMAP6, RAB9B, ZNF512B, ST6GALNAC3,
KLHDC4, EIF4ENIF1, PAX1, AP4S1, KHNYN, C1QL1, CCDC122, CNOT10, PSPN, VPS26C, B4GALT3, MTG1, MAPDA, SMC4, GABBR2, SULT1B1, EDN3, ZFP36L2, SIK1, BCAR1, SOX2, CYP2S1, SRD5A1, HAX1, NEIL1,
RCOR2, SOBP, GRIK1, SLC25A22, PLXNA3, RAB3A, PCBD1, DNAJC7, SLC25A11, PGP, C3AR1, ITGAE, TSPAN12, H1-3, ZC3H12A, WDR6, GAR1, SCRN1, OAZ1, AP3M1, S100A14, BRD3, VIL1, CDON, UFM1,
GALNT15, NUMB, AXIN1, CD3E, MASTL, STEAP3, GNG12, MAD1L1, VAMP4, KMT2C, TTC39C, AKAP10, RPL18, ARID4B, PCBP2, ZMPSTE24, PCMTD1, STRN3, DDX3Y, PANK3, CPEB1, FASTK, NXN, ECHDC2, NIP7,
GLCE, ING3, MOSPD1, ABCG5, ALPI, PPIF, RYR2, GNAQ, IER5, E2F2, PAFAH1B1, PLK1, SERPINA1, CCN5, ATG5, H1-0, P2RY2, RPS19, CDC25B, RPLP2, PCSK1, CXCL6, RPE65, LAP3, EPHA7,
PNPO, OS9, PSMD3, ATP6V0A1, FNIP1, POU3F1, SYTL2, TFCP2L1, APCDD1, KISS1R, NKTR, F9, GYPA, IFT25, NUP54, TM6SF1, AMHR2, RERE, SMPX, GLP1R, POLG2, BUB3, REST, METRN, MAMDC2,
NMT1, SLC27A4, AKTIP, COPB2, GIT2, RASSF5, WWC1, S100A3, MAGED1, MTA1, ECHDC1, NAGK, GYPC, SH3BGRL3, CRLS1, DPYS, RAB10, TNRC6B, TMEM14A, UGT2A3, SLC12A7, POLD3, PHTF2, LAMTOR2, BCO2,
DSTN, CAPN6, RNF144B, TBCE, YPEL2, ME2, PEX3, CD209, GRID2, MTUS1, GRB10, ACKR3, FDXR, TMEM222, CCDC125, TUBGCP2, TACO1, RBFOX3, KCNK4, PODXL2, NFXL1, RDH13, FAM181B, BEGAIN, EML3,
PLPPR4, WDR37, NELFCD, RBM42, PHOX2B, CRYBA2, SVOP, DIPK1C, ZNF146, PROSER3, SDE2, HHATL, UHRF2, SYPL2, YAF2, UNC119B, ATXN7L3B, GDAP1L1, NTMT1, DHX32, PTCHD4, C9orf72, FAM131B, EPB41, TIAM2,
GUCA1B, RNF40, C2CD3, SPAG7, HCP5, WDR17, SLC25A35, PSMG4, RHBDL1, MYF6, PRSS27, LRCH3, CACNG5, GPR4, HSDL1, MARK4, RHBDL3, VWA8, NIPAL1, CAMK2N2, CIC, GIMAP4, BMP8B, DIS3L, CELF5,
SDR9C7, TUBGCP4, ORM2, CCKBR, PDXK, IL13RA1, NDUFB6, SHCBP1, TNS1, ASF1B, TLR3, ADRA2B, RAB6A, MIR22HG, PCDH9, PLIN4, TMEM98, SLC25A19, ZIC1, HNF1B, TMC5, GDI2, CD5L, GABRP, WNT2B,
TRIM25, TMEM45B, CCNO, KIF18B, ASGR2, SLC39A11, SLC35B1, SNX5, SLC30A7, SLC16A4, SYCP3, PDE7B, SEMA6D, MYO7A, ARAP2, HDHD3, TLR5, PGRMC2, TNPO1, GPHN, TEP1, ST6GALNAC2, TCOF1, DYNLL2, TMCC1,
ZHX2, MPZL2, NKX2-5, PDE9A, OXR1, SAA4, NCOA1, PSMB3, PCSK9, BARD1, IL7, CCR7, NOLC1, SPAG5, TFF3, ORM1, HBB, PPIH, ERAP1, WASL, RPN1, TESC, SOSTDC1, WWP1, LRRN3,
PTRH1, BRWD1, KLHL7, USPL1, SNX16, STAG1, CPLX1, HIPK3, H2BC12, ARSB, MIDN, XCL1, PEX19, HYAL1, NKX2-1, ARL5A, NAIP, BST1, RPL27, SEMA4A, OTUD1, APH1B, CPEB3, ALG2, PLPBP,
MYADM, TMBIM1, PAWR, BAG4, MT1E, RCN3, UPP2, LARP6, RUVBL2, FASTKD4, EPC1, SEC23A, MOCS1, ASF1A, CSRP1, RNF14, MBNL3, SCARA5, ANLN, SLC45A3, APOBEC1, FZR1, GUCA2A, CXXC4, AANAT,
NAA20, CD177, D2HGDH, OSBPL9, IL1RAPL2, MGAT4C, SMPD3, POGZ, PLD6, SNAPC2, SLC4A1AP, TBC1D10B, MRPL47, ZNF451, H2BC1, TRPC6, ROBO3, CES3, HNF1A, HTR3A, PAM, KATNBL1, OAZ3, MCAM, GCOM1,
DHX8, BAG1, NR2E1, FGF17, LIN52, DHRS4, EMC4, ZFAND5, GNPTG, SMIM7, RPS6KA3, CEP20, SH3BP5L, NRAS, ARV1, APCS, CHPF2, PARS2, PRR18, BAALC, CSK, EDARADD, FOXS1, NAXD, BUD13,
PTAR1, NLRC5, CIAO1, ARL6IP6, TIMM50, LIN54, ELMOD2, STAP1, TSC22D4, NAA16, GPIHBP1, USP28, USP20, LYRM2, PIGZ, AGK, GZMM, TBX5, C1QTNF7, PGLYRP2, DYNLT2, TREX2, SLC9D1, RAB33A, SYAP1,
DDHD2, TMEM138, DCLK3, RFX1, LRRC40, POLDIP3, ABHD17B, SNX18, NRSN1, YIF1B, SENP3, PPIL6, ZNF22, LCE2B, HIF3A, DNASE1, PPP1CC, FMOD, UBE2J1, ADCY2, KCNA3, GDI1, PRMT2, RFC1, THOP1,
EWSR1, WFDC1, PTGES2, MCTP1, LIMK2, EPSTI1, ATOX1, PABPN1, NDUFB8, MYL7, RGL1, NAA15, DOCK4, EIF2AK4, IDS, OPLAH, HR, MMAB, CHSY1, CYP2C18, SLC27A3, NIPSNAP1, PEG3, LGALS4, RHPN2,
IRAK3, GASK1B, COL13A1, GTF2IRD1, CDT1, RARG, TSC2, MTTP, BDKRB1, LINC00305, TCEAL6, KIR3DL3, C1orf56, HELT, MCM3AP-AS1, LRRTM4, AHRR, RTCA, FERRY3
